# Glomerular mesangial cell, Kidney

Organism: Homo sapiens
Source: CellMarker 2.0
Tissue: Kidney
Condition: normal

Marker genes (1):
- TAGLN (transgelin): experiment (PMID 34687145)

Cell Ontology: CL:1000742
Papers: Multiplexed droplet single-cell sequencing (Mux-Seq) of normal and transplant kidney. American journal of transplantation : official journal of the American Society of 2021 (PMID 34687145)
